GAD Gene-Disease Associations
Organism: Homo sapiens
Source: Harmonizome
Gene-disease associations curated from genetic association studies

SLC6A4 (depression ; personality; disease cluster belonging to disease group psych (Genetic Association Database))
CIITA (autoimmune inflammatory disease; disease cluster belonging to disease group immune (Genetic Association Database))
TMEFF2 (diabetes (incident); disease cluster belonging to disease group metabolic (Genetic Association Database))
HBB (beta thalassemia; A thalassemia characterized by the reduced or absent synthesis of the beta globin chains of hemoglobin. (Human Disease Ontology, DOID_12241))
ABCG5, ABCG8 (biliary calculi; diseases in twins; gallstones; disease cluster belonging to disease group metabolic (Genetic Association Database))
ERCC1 (gastrointestinal toxicity; disease cluster belonging to disease group unknown (Genetic Association Database))
HLA-DQB1 (diabetes-associated autoantibodies; disease cluster belonging to disease group immune (Genetic Association Database))
TGFB1 (advanced-stage endometriosis; disease cluster belonging to disease group reproduction (Genetic Association Database))
MBL2 (elephantiasis, filarial)
TGFB1 (prevalent vertebral fractures; disease cluster belonging to disease group other (Genetic Association Database))
BDNF, PRKRA, SGCE, TOR1A (dystonic disorders;)
EGR2 (sarcoma, ewing; disease cluster belonging to disease group cancer (Genetic Association Database))
SLC6A4 (seasonal affective disorder; premenstrual dysphoric disorder; disease cluster belonging to disease group unknown (Genetic Association Database))
APOE (brain injuries; inflammation; postoperative complications; disease cluster belonging to disease group neurological (Genetic Association Database))
TFR2 (type 3 hemochromatosis; disease cluster belonging to disease group metabolic (Genetic Association Database))
CYP2C9, F2, F5, F7, VKORC1 (budd-chiari syndrome)
HLA-A, HLA-B, HLA-DQB1, HLA-DRB1 (hla genes; disease cluster belonging to disease group normalvariation (Genetic Association Database))
REN (aldosterone responsiveness to the renin-angiotensin system; disease cluster belonging to disease group metabolic (Genetic Association Database))
SDHB (prolonged survival associated; disease cluster belonging to disease group other (Genetic Association Database))
AGT, APOE, CYBA, CYP2D6, MTHFR (hypertension; pregnancy complications, cardiovascular; disease cluster belonging to disease group cardiovascular (Genetic Association Database))
GPD1L, SCN1B, SCN2B, SCN5A (brugada syndrome; A heart conduction disease that is characterized by abnormal electrocardiogram (ECG) findings and an increased risk of sudden cardiac death. (Human Disease Ontology, DOID_0050451))
ACE, APOE, CLU, LOXL1 (exfoliation syndrome; OMIM mapping confirmed by DO. [SN]. (Human Disease Ontology, DOID_13641))
TNF (dermatitis, atopic; dermatitis, irritant; dermatitis, occupational; eczema allergic; erythema; disease cluster belonging to disease group immune (Genetic Association Database))
MAPT (chromosome inversion; dementia; supranuclear palsy, progressive; tauopathies; disease cluster belonging to disease group unknown (Genetic Association Database))
CPB2 (hemorrhage; hemorrhagic disorders; disease cluster belonging to disease group cardiovascular (Genetic Association Database))
ADRA2A, ADRA2B, ADRA2C, ADRB1, ADRB2 (idiopathic orthostatic intolerance; disease cluster belonging to disease group other (Genetic Association Database))
ACE (cardiovascular diseases; sleep apnea syndromes; disease cluster belonging to disease group cardiovascular (Genetic Association Database))
MT2A (carotid artery stenosis; carotid stenosis; inflammation; disease cluster belonging to disease group cardiovascular (Genetic Association Database))
CCL2 (cumulative trauma disorders; rhabdomyolysis; disease cluster belonging to disease group unknown (Genetic Association Database))
APOE (plaque, amyloid)
